Organism: Homo sapiens
Source: Probes & Drugs

Targets (4):
- NPC1 (NPC intracellular cholesterol transporter 1): biochemical pActivity 5.09
- PIK3CA (phosphatidylinositol-4,5-bisphosphate 3-kinase catalytic subunit alpha): inhibitor; biochemical pActivity 5.35
- PIK3CG (phosphatidylinositol-4,5-bisphosphate 3-kinase catalytic subunit gamma): inhibitor; biochemical pActivity 6.6
- RAB9A (RAB9A, member RAS oncogene family): biochemical pActivity 5.34

Compound: AS-604850
